Organism: Mus musculus
Source: miEAA, GO Annotations indirect mature

microRNAs (42):
mmu-let-7b-5p, mmu-miR-124-5p, mmu-miR-136-5p, mmu-miR-149-5p, mmu-miR-17-5p, mmu-miR-181a-5p, mmu-miR-223-3p, mmu-miR-24-3p, mmu-miR-297a-5p, mmu-miR-297b-3p, mmu-miR-297b-5p, mmu-miR-297c-5p, mmu-miR-30e-5p, mmu-miR-3103-3p, mmu-miR-323-3p, mmu-miR-324-3p, mmu-miR-329-3p, mmu-miR-345-3p, mmu-miR-362-3p, mmu-miR-411-5p, mmu-miR-425-5p, mmu-miR-466a-3p, mmu-miR-466d-3p, mmu-miR-466e-3p, mmu-miR-466f-3p,
mmu-miR-466n-3p, mmu-miR-466q, mmu-miR-467f, mmu-miR-467g, mmu-miR-5101, mmu-miR-5126, mmu-miR-539-5p, mmu-miR-541-5p, mmu-miR-544-5p, mmu-miR-669c-3p, mmu-miR-669e-5p, mmu-miR-669f-3p, mmu-miR-669m-3p, mmu-miR-686, mmu-miR-706, mmu-miR-758-3p, mmu-miR-7b-5p

microRNA set: inner ear receptor cell development (GO:0060119)
